microRNA set: negative regulation of RNA polymerase II transcription preinitiation complex assembly (GO:0017055)
Species: Mus musculus
Database: miEAA, GO Annotations indirect mature

microRNAs (6):
mmu-miR-142a-3p, mmu-miR-212-3p, mmu-miR-216a-5p, mmu-miR-216b-5p, mmu-miR-290a-5p, mmu-miR-292a-5p
